GO term: regulation of fatty acid oxidation
Species: Sus scrofa
Database: Gene Ontology annotations
Description: Any process that modulates the frequency, rate or extent of fatty acid oxidation.
Identifier: GO:0046320
Parent terms: is a regulation of fatty acid metabolic process
Regulates: regulates fatty acid oxidation
Child terms with annotated genes: regulation of fatty acid beta-oxidation (8); positive regulation of fatty acid oxidation (8); negative regulation of fatty acid oxidation (3)
Aspect: biological process
Evidence codes: IEA electronic annotation

Genes annotated directly (2):
- MLYCD (malonyl-CoA decarboxylase): involved in, IEA
- PDK4 (pyruvate dehydrogenase kinase 4): involved in, IEA

Further genes annotated to more specific terms (12):
ABCD1, ABCD2, ACACB, IRS1, IRS2, KLHL25, LONP2, PPARA, SIRT4, SOX9, TWIST1, TYSND1
